Organism: Homo sapiens
Source: Harmonizome dataset PFOCR Pathway Figure Associations 2023
Set type: pathway

Genes (55):
CXCL2, CCR9, IL9, CCR4, IL9R, CNTFR, CNTF, CCL14, IL6, CXCL12, CXCL14, LIF, CCR7, CCL3, IL3RA, IL2RG, IL15, IL11RA, IL7, IL2, CSF3R, IL7R, CCR2, IL4, CCL4,
IL2RB, IL3, CXCL13, CCL15, CCL13, CCR3, CCL7, IL21, CSF3, CSF2RB, CCL23, CCR6, CXCL6, CSF2, IL11, LIFR, CCL20, LEPR, CTF1, CCL21, OSM, LEP, IL6ST, CCL25, IL6R,
IL15RA, OSMR, IL2RA, CCL16, CCL19

Gene set: PMC2787730__F9
TNF- A-inducible genes that were specifically downregulated after DC treatment but not by C95 curcumin: the cytokine and cytokine-receptor interaction pathway (Pathway Figure Optical Character Recognition, )
Study: PMC2787730
Link: https://pfocr.wikipathways.org/figures/PMC2787730__F9.html
